negative regulation of mitotic metaphase/anaphase transition
Mus musculus, Gene Ontology annotations

Any process that stops, prevents, or reduces the frequency, rate or extent of the cell cycle process in which a cell progresses from metaphase to anaphase during mitosis, triggered by the activation of the anaphase promoting complex by Cdc20/Sleepy homolog which results in the degradation of Securin.

Identifier: GO:0045841
Synonyms: down regulation of mitotic metaphase/anaphase transition; down-regulation of mitotic metaphase/anaphase transition; downregulation of mitotic metaphase/anaphase transition
Parent terms: is a regulation of mitotic metaphase/anaphase transition; is a negative regulation of mitotic nuclear division; is a negative regulation of mitotic cell cycle phase transition; is a negative regulation of metaphase/anaphase transition of cell cycle; is a negative regulation of mitotic sister chromatid separation
Regulates: negatively regulates metaphase/anaphase transition of mitotic cell cycle
Child terms with annotated genes: mitotic spindle assembly checkpoint signaling (33)
Aspect: biological process
Evidence codes: IBA biological aspect of ancestor; IEA electronic annotation; IMP mutant phenotype; ISO sequence orthology; TAS traceable author statement

Genes annotated directly (4):
- Fbxo5 (F-box protein 5): involved in, IBA; IEA; ISO
- Mad2l1 (MAD2 mitotic arrest deficient-like 1): acts upstream of or within, TAS PMID:12147697
- Usp44 (ubiquitin specific peptidase 44): involved in, IEA; ISO
- Rad21 (RAD21 cohesin complex component): involved in, IMP PMID:10375619

Further genes annotated to more specific terms (32):
- Kntc1 (kinetochore associated 1)
- Psmg2 (proteasome (prosome, macropain) assembly chaperone 2)
- Cenpe (centromere protein E)
- Spc25 (SPC25, NDC80 kinetochore complex component, homolog (S. cerevisiae))
- Zwint (ZW10 interactor)
- Birc5 (baculoviral IAP repeat-containing 5)
- Spdl1 (spindle apparatus coiled-coil protein 1)
- Cep192 (centrosomal protein 192)
- Ttk (Ttk protein kinase)
- Tex14 (testis expressed gene 14 intercellular bridge forming factor)
- Ndc80 (NDC80 kinetochore complex component)
- Haspin (histone H3 associated protein kinase)
- Ik (IK cytokine)
- Tpr (translocated promoter region, nuclear basket protein)
- Apc (APC, WNT signaling pathway regulator)
- Nuf2 (NUF2, NDC80 kinetochore complex component)
- Klhl22 (kelch-like 22)
- Arhgap33os (Rho GTPase activating protein 33, opposite strand)
- Bub3 (BUB3 mitotic checkpoint protein)
- Atm (ataxia telangiectasia mutated)
- Mad1l1 (MAD1 mitotic arrest deficient 1-like 1)
- Khdc3 (KH domain containing 3, subcortical maternal complex member)
- Zwilch (zwilch kinetochore protein)
- Cdc20 (cell division cycle 20)
- Zw10 (zw10 kinetochore protein)
- Bub1 (BUB1, mitotic checkpoint serine/threonine kinase)
- Trip13 (thyroid hormone receptor interactor 13)
- Spc24 (SPC24, NDC80 kinetochore complex component, homolog (S. cerevisiae))
- Zfp207 (zinc finger protein 207)
- Bub1b (BUB1B, mitotic checkpoint serine/threonine kinase)
- Mad2l1bp (MAD2L1 binding protein)
- Plk1 (polo like kinase 1)
